GO term: actin filament-based process
Species: Xenopus laevis
Database: Gene Ontology annotations
Description: Any cellular process that depends upon or alters the actin cytoskeleton, that part of the cytoskeleton comprising actin filaments and their associated proteins.
Identifier: GO:0030029
Parent terms: is a cellular process
Child terms with annotated genes: actin cytoskeleton organization (127); actin filament-based movement (1); actin filament severing (4)
Aspect: biological process
Evidence codes: IEA electronic annotation

Genes annotated directly (2):
- myh9.L (myosin heavy chain 9 L homeolog): acts upstream of or within, IEA
- myh9.S (myosin heavy chain 9 S homeolog): acts upstream of or within, IEA

Further genes annotated to more specific terms (132):
- pls1.L (plastin 1 L homeolog)
- arpc1b.S (actin related protein 2/3 complex subunit 1B S homeolog)
- rflna.L (refilin A L homeolog)
- parva.S (parvin alpha S homeolog)
- wasll.L (neural Wiskott-Aldrich syndrome protein-like L homeolog)
- rflnb.L (refilin B L homeolog)
- pfn1.S (profilin 1 S homeolog)
- wasl.S (WASP like actin nucleation promoting factor S homeolog)
- spire2.S (spire-type actin nucleation factor 2 S homeolog)
- cav1.L (caveolin 1 L homeolog)
- gpr4l.L (G protein-coupled receptor 4 like gene 1 L homeolog)
- cnn2.L (calponin L homeolog)
- adprhl1.L (ADP-ribosylhydrolase like 1 L homeolog)
- phactr4.S (phosphatase and actin regulator 4 S homeolog)
- xirp2.L (xin actin binding repeat containing 2 L homeolog)
- wasf1.L (WASP family member 1 L homeolog)
- rac1.L (Rac family small GTPase 1 L homeolog)
- limch1.L (LIM and calponin homology domains 1 L homeolog)
- wasf3.L (WAS protein family member 3 L homeolog)
- rock1.S (Rho-associated, coiled-coil containing protein kinase 1 S homeolog)
- cnn3.L (calponin 3, acidic L homeolog)
- arpc2.L (actin related protein 2/3 complex subunit 2 L homeolog)
- diaph2.L (diaphanous related formin 2 L homeolog)
- epb41l3.L (erythrocyte membrane protein band 4.1-like 3 L homeolog)
- rock1.L (Rho-associated, coiled-coil containing protein kinase 1 L homeolog)
- ralb.S (v-ral simian leukemia viral oncogene homolog B S homeolog)
- rflna.S
- srf.L (serum response factor L homeolog)
- evl.L (Enah/Vasp-like L homeolog)
- arpc5.L (actin related protein 2/3 complex subunit 5 L homeolog)
- fscn1.L (fascin actin-bundling protein 1 L homeolog)
- rhof.L (ras homolog family member F (in filopodia) L homeolog)
- was.L (WASP actin nucleation promoting factor L homeolog)
- lcp1.L (lymphocyte cytosolic protein 1 (L-plastin) L homeolog)
- rflnb.S (refilin B S homeolog)
- phactr4.L (phosphatase and actin regulator 4 L homeolog)
- spire1.S (spire-type actin nucleation factor 1 S homeolog)
- ralb.L (v-ral simian leukemia viral oncogene homolog B L homeolog)
- dstn.S (destrin, actin depolymerizing factor S homeolog)
- flnc.S (filamin C S homeolog)
- cul3.S (cullin 3 S homeolog)
- cfl2.L (cofilin 2 (non-muscle) L homeolog)
- brk1.S (BRICK1, SCAR/WAVE actin-nucleating complex subunit S homeolog)
- spire1.L (spire-type actin nucleation factor 1 L homeolog)
- wasf3.S (WAS protein family member 3 S homeolog)
- cfl1.L (cofilin 1 (non-muscle) L homeolog)
- arpc3.S (actin related protein 2/3 complex subunit 3 S homeolog)
- wasll.S (neural Wiskott-Aldrich syndrome protein-like S homeolog)
- dstn.L (destrin, actin depolymerizing factor L homeolog)
- gmfg.S (glia maturation factor, gamma S homeolog)
- wasl.L (WASP like actin nucleation promoting factor L homeolog)
- inf2.L (inverted formin, FH2 and WH2 domain containing L homeolog)
- arpc5l.L (actin related protein 2/3 complex subunit 5-like L homeolog)
- wasf2.S (WAS protein family member 2 S homeolog)
- lmo7.L (LIM domain 7 protein L homeolog)
- cfl2.S (cofilin 2 (non-muscle) S homeolog)
- xirp2.S (xin actin binding repeat containing 2 S homeolog)
- vasp.L (vasodilator stimulated phosphoprotein L homeolog)
- catip.L (ciliogenesis associated TTC17 interacting protein L homeolog)
- capzb.S (capping actin protein of muscle Z-line subunit beta S homeolog)
- parvb.S (parvin beta S homeolog)
- diaph3.L (diaphanous related formin 3 L homeolog)
- pfn2.L (profilin 2 L homeolog)
- lrp2.L (LDL receptor related protein 2 L homeolog)
- brk1.L (BRICK1, SCAR/WAVE actin-nucleating complex subunit L homeolog)
- rhoq.L (ras homolog family member Q L homeolog)
- pls1.S (plastin 1 S homeolog)
- cnn1.S (calponin S homeolog)
- tmsb4x.L (thymosin beta 4 X-linked L homeolog)
- tnfaip1.L (TNF alpha induced protein 1 L homeolog)
- adprhl1.S (ADP-ribosylhydrolase like 1 S homeolog)
- epb41.L (erythrocyte membrane protein band 4.1 L homeolog)
- was.S (WASP actin nucleation promoting factor S homeolog)
- wasf1.S (WASP family member 1 S homeolog)
- gmfb.L (glia maturation factor, beta L homeolog)
- capzb.L (capping actin protein of muscle Z-line subunit beta L homeolog)
- xirp1.L (xin actin binding repeat containing 1 L homeolog)
- rhoj.L (ras homolog family member J L homeolog)
- mrtfa.S (myocardin related transcription factor A S homeolog)
- diaph1.L (diaphanous related formin 1 L homeolog)
- cnn3.S (calponin 3, acidic S homeolog)
- flnb.L (filamin B L homeolog)
- wasf2.L (WAS protein family member 2 L homeolog)
- fam171a1.L (family with sequence similarity 171 member A1 L homeolog)
- cnn2.S (calponin S homeolog)
- daam2.S (dishevelled associated activator of morphogenesis 2 S homeolog)
- rhoj.S (ras homolog family member J S homeolog)
- gsn.S (gelsolin S homeolog)
- daam1.L (dishevelled associated activator of morphogenesis 1 L homeolog)
- sfrp5.L (secreted frizzled-related protein 5 L homeolog)
- limch1.S (LIM and calponin homology domains 1 S homeolog)
- lmod2.S (leiomodin 2 S homeolog)
- parva.L (parvin alpha L homeolog)
- lmod2.L (leiomodin 2 L homeolog)
- phactr1.S (phosphatase and actin regulator 1 S homeolog)
- arpc3.L (actin related protein 2/3 complex subunit 3 L homeolog)
- evl.S (Enah/Vasp-like S homeolog)
- arpc1a.S (actin related protein 2/3 complex subunit 1A S homeolog)
- flnc.L (filamin C L homeolog)
- ralbp1.S (ralA binding protein 1 S homeolog)
- fscn2.L (fascin actin-bundling protein 2, retinal L homeolog)
- actn1.S (actinin alpha 1 S homeolog)
- rock2.S (Rho-associated, coiled-coil containing protein kinase 2 S homeolog)
- fmnl1.L (formin like 1 L homeolog)
- pfn1.L (profilin 1 L homeolog)
- arpc5l.S (actin related protein 2/3 complex subunit 5-like S homeolog)
- washc1.L (WASH complex subunit 1 L homeolog)
- fmnl3.S (formin like 3 S homeolog)
- fmnl2.L (formin like 2 L homeolog)
- cfl1.S (cofilin 1 (non-muscle) S homeolog)
- cul3.L (cullin 3 L homeolog)
- pls3.L (plastin 3 L homeolog)
- rhoq.S (ras homolog family member Q S homeolog)
- inf2.S (inverted formin, FH2 and WH2 domain containing S homeolog)
- lcp1.S (lymphocyte cytosolic protein 1 (L-plastin) S homeolog)
- epb41l2.L (erythrocyte membrane protein band 4.1-like 2 L homeolog)
- rock2.L (Rho-associated, coiled-coil containing protein kinase 2 L homeolog)
- actn1.L (actinin alpha 1 L homeolog)
- cdc42ep2.L (CDC42 effector protein 2 L homeolog)
- daam1.S (dishevelled associated activator of morphogenesis 1 S homeolog)
- pacsin1.S (protein kinase C and casein kinase substrate in neurons 1 S homeolog)
- fscn1.S (fascin actin-bundling protein 1 S homeolog)
- fscn2.S (fascin actin-bundling protein 2, retinal S homeolog)
- pacsin2.S (protein kinase C and casein kinase substrate in neurons 2 S homeolog)
- spire2.L (spire-type actin nucleation factor 2 L homeolog)
- epb41.S (erythrocyte membrane protein band 4.1 S homeolog)
- gsn.L (gelsolin L homeolog)
- arpc1b.L (actin related protein 2/3 complex subunit 1B L homeolog)
- parvg.S (parvin gamma S homeolog)
- gja8.L (gap junction protein alpha 8 L homeolog)
- rhof.S (ras homolog family member F (in filopodia) S homeolog)
- fmn1.L (formin 1 L homeolog)
